FNTA (Homo sapiens): relations recorded in curated interaction databases

FNTA interacts with ACTA2 (IntAct) [PMID 24981860]; ACVR1 (BioGRID) [PMID 8599089]; AGMAT (BioGRID) [PMID 33961781]; AMMECR1L (IntAct/BioGRID) [PMID 26186194, 28514442, 33961781]; AP4M1 (IntAct/BioGRID) [PMID 32296183]; ARFGAP1 (IntAct/BioGRID) [PMID 28514442, 33961781]; ARNT2 (IntAct/BioGRID) [PMID 28514442, 33961781]; ATG4A (BioGRID) [PMID 35831314]; BAP1 (BioGRID) [PMID 35446349]; C10orf71 (IntAct/BioGRID) [PMID 28514442, 33961781]; CAPN1 (IntAct/BioGRID) [PMID 28514442, 33961781]; CAPN2 (BioGRID) [PMID 33961781]; CBL (BioGRID) [PMID 36470425]; CDC42 (IntAct/BioGRID) [PMID 31980649]; CENPF (BioGRID/HPRD) [PMID 10852915, 33961781]; CENPV (IntAct/BioGRID) [PMID 24981860]; CFTR (IntAct) [PMID 35156780]; CHCHD2 (IntAct/BioGRID) [PMID 24981860]; DARS2 (BioGRID) [PMID 26344197]; DDX39A (BioGRID) [PMID 32393512]; DGKZ (BioGRID) [PMID 33961781]; DYRK1A (IntAct/BioGRID) [PMID 23602568, 24981860, 30773093, 33961781]; EPB41L5 (IntAct/BioGRID) [PMID 28514442, 33961781]; FAM117B (IntAct/BioGRID) [PMID 28514442, 33961781]; FNTB (BIND/IntAct/BioGRID) [PMID 11687658, 12036349, 12825937, 15170324, 15248757, 15451670 and 6 more].
FNTA interacts with GBP1 (HPRD) [PMID 8830800]; GRSF1 (BioGRID) [PMID 32645484]; GTF2I (BioGRID) [PMID 35831314]; HDAC6 (BioGRID) [PMID 19228685, 35831314]; HEYL (IntAct/BioGRID) [PMID 26186194, 28514442, 33961781]; HK2 (BioGRID) [PMID 22863883]; HNF4A (BIND) [PMID 14988562]; HRAS (HPRD) [PMID 2217184]; INHBB (IntAct/BioGRID) [PMID 21988832]; KRAS (BIND/HPRD) [PMID 9657673, 12374986]; KRT31 (BioGRID) [PMID 33961781]; LATS2 (IntAct/BioGRID) [PMID 32707033]; LMNB2 (BioGRID) [PMID 33961781]; NAP1L1 (IntAct/BioGRID) [PMID 26186194, 28514442, 33961781]; OGFOD1 (BioGRID) [PMID 33961781]; OGT (BioGRID) [PMID 32994395]; PAFAH1B1 (BioGRID) [PMID 35831314]; PGGT1B (IntAct/BioGRID) [PMID 24981860, 32296183, 33961781]; PPIF (IntAct/BioGRID) [PMID 24981860]; PRKN (BioGRID) [PMID 35256949]; PRMT1 (IntAct/BioGRID) [PMID 24981860]; PRNP (IntAct/BioGRID) [PMID 29791485]; PTK2 (IntAct/BioGRID) [PMID 32707033]; PTP4A1 (BioGRID) [PMID 33961781]; PTP4A2 (IntAct/BioGRID) [PMID 17353931, 28675297, 33961781].
FNTA interacts with PTP4A3 (IntAct/HPRD) [PMID 10747914, 17353931]; RAB2B (BioGRID) [PMID 33961781]; RAP2A (IntAct) [PMID 15451670]; RECQL4 (BioGRID) [PMID 29229926]; RHOB (HPRD) [PMID 7713879]; RIOX2 (IntAct/BioGRID) [PMID 24981860]; RNF169 (IntAct/BioGRID) [PMID 24981860]; RNF40 (BioGRID) [PMID 35831314]; RPL13A (BioGRID) [PMID 21988832]; RPL15 (BioGRID) [PMID 33961781]; RPL18 (IntAct/BioGRID) [PMID 28514442, 33961781]; RPL23A (BioGRID) [PMID 33961781]; RPL23AP32 (BioGRID) [PMID 33961781]; RRP1 (IntAct/BioGRID) [PMID 24981860]; RUFY1 (BioGRID) [PMID 35831314]; SAFB2 (IntAct/BioGRID) [PMID 21988832]; SNX33 (BioGRID) [PMID 33961781]; SPDL1 (BioGRID) [PMID 33961781]; STAG2 (IntAct/BioGRID) [PMID 24981860]; STAT2 (IntAct/BioGRID) [PMID 21988832]; TFPI2 (BioGRID) [PMID 33961781]; TGFB1 (BioGRID/HPRD) [PMID 8599089]; TGFBR1 (BioGRID) [PMID 8530343]; TGM2 (BioGRID) [PMID 21988832]; TNIK (BioGRID) [PMID 32640226].
FNTA interacts with TP53TG5 (BioGRID) [PMID 33961781]; TRIM67 (BioGRID) [PMID 36215168]; TSKS (IntAct/BioGRID) [PMID 28514442, 33961781]; VAV2 (IntAct/BioGRID) [PMID 18654987]; YKT6 (BioGRID) [PMID 33961781]; ZMYM1 (BioGRID) [PMID 33961781]; ZNF691 (BioGRID) [PMID 33961781].
FNTA is in a complex with FNTB (IntAct/CORUM) [PMID 11687658, 14681455]; PGGT1B (IntAct) [PMID 14681455].